TG(18:2(9Z,12Z)/18:4(6Z,9Z,12Z,15Z)/20:4(8Z,11Z,14Z,17Z))
Homo sapiens, Harmonizome dataset HMDB Metabolites of Enzymes

Link: http://www.hmdb.ca/metabolites/HMDB52766
Set type: metabolite
Association: protein-metabolite associations by manual literature curation
Measurement: association by literature curation

Genes (34):
APOA1 APOA4 APOA5 APOB APOC3 APOE CD36 CEL CES1 CETP CPT1A CPT1B CPT2 DGAT1 DGAT2 LIPA LIPC LIPE LIPF LIPG LPL MGLL MOGAT1 MOGAT2 MOGAT3
MTTP P4HB PLB1 PNLIP PNLIPRP1 PNLIPRP2 PNPLA3 PNPLA4 SLC27A1
